FRMD7 (Homo sapiens): relations recorded in curated interaction databases

FRMD7 interacts with CASK (BioGRID) [PMID 23406872]; CLNS1A (IntAct/BioGRID) [PMID 32296183]; NRAS (BioGRID) [PMID 30639242].